Organism: Homo sapiens
Source: Enrichr library CellMarker Augmented 2021
Set type: marker genes of a cell type
Resource: http://biocc.hrbmu.edu.cn/CellMarker/

Genes (97):
ADAM9 AHNAK2 ALDH1A3 AMOTL2 ANTXR1 ARHGAP23 ARSJ ASPH AXL BCAR3 BDKRB2 BTC CAV1 CAV2 CD276 CHST3 COL12A1 COL16A1 CRIM1 CTTNBP2NL DOCK1 EFEMP1 EGFR EHD2 EMP1
EPAS1 EPB41L1 EPHA2 EPS8 ERRFI1 F3 FAM114A1 FAT1 FERMT1 FKBP9 GNG12 GPC1 GPR39 GPRC5A HRH1 HTRA1 ITGA2 ITGA3 ITGAV JAG1 KITLG KRT17 LAMA3 LAMB3 LAMC2
LRP11 MET MMP14 MYO10 MYO1B MYOF NTN4 OSMR P4HA2 PALLD PARVA PDLIM4 PLAU PLK2 PLPP3 PPIC PTGR1 PTPN21 PXDC1 RASAL2 RHBDF1 RND3 S100A16 S100A2 SCARA3
SDC4 SERPINB7 SH3BP4 SH3D19 SH3RF1 SLC44A3 SNAI2 SNX7 SOX9 SPATS2L SRPX2 TEAD1 TGFB2 TIMP3 TJP1 TM4SF1 TMEM54 TNC TNFRSF21 TPBG WWTR1 YAP1

Gene list: Pancreatic Endoderm cell:Embryonic Stem Cell
